Transcription factor: ZFPM1 (zinc finger protein, FOG family member 1)
Species: Homo sapiens
Database: ChEA3 tissue library, liver
Content: genes co-expressed with the factor in samples of this tissue

Co-expressed genes (300):
FBRSL1, CIC, ZNF628, CAPN15, RFX1, ATG2A, EPN1, ZNF865, PPP1R12C, PNPLA6, DCAF15, SCAF1, AP2A1, MAP3K11, BICRA, RNPEPL1, TNK2, ZNF787, MED25, FBRS, CCDC9, OGFR, FBXL14, PHRF1, DOT1L,
REXO1, RTEL1, PLEKHH3, CLASRP, RP11-958N24.1, UBXN6, FZR1, PLEKHM2, MAP3K10, STK11, MIDN, FRAT1, MBD3, POLRMT, LRP5, CEBPB, HIRA, SLC2A4RG, ALDH16A1, MAP1S, ELL, RIN3, FKBP8, SBNO2, SF3A2,
RAB3IL1, ZNF598, RNF123, CLCN7, CSNK1G2, SLC38A9, ARHGAP33, RP11-1212A22.1, KLF16, RP11-192H23.4, TYK2, ATG9A, TLNRD1, PGAP6, FAAP100, MGRN1, SAMD1, HDAC10, GMEB2, DHX34, CACTIN, AP5B1, CASKIN2, ZNF777, ZDHHC8,
CLUH, WDR81, AP1B1, SPI1, RARA, DUS1L, IRS2, MED16, PTPN23, AMDHD2, CTBP1, UBALD1, TBC1D10B, IRF2BP1, PPP6R1, ZNF316, LMF2, USF2, TMEM259, APOBR, MLNR, ARRB2, PPP1R37, TRAPPC12, KMT5C,
MED24, ZNF335, GAA, WAS, PRTN3, ARHGAP4, ZNF282, ERF, PRRT4, MPO, CTSG, DNM2, C2CD2L, AZU1, CEBPE, OSM, KLF2, CA1, MMP25, LMTK1, DGKZ, MGAT1, FMNL1, SH2B2, ELANE,
LONP1, CPSF1, EGR4, TEPSIN, MMP9, DEFA1B, GNB2, ZNF513, BRF1, DENND1A, SLC38A10, FOXP4, LTF, LRP3, BAG6, TMEM63B, AP5Z1, CH17-60O17.7, MTSS2, NADK, MED26, OTUD1, IGHV3-72, PGLYRP1, DEFA1,
CHERP, GTPBP6, LLNLF-173C4.2, ARVCF, FRAT2, VPS9D1, ARAP1, RETN, MTCYBP22, ZNF467, MIB2, IGHV3-54, TNRC18, TICAM1, ZC3H4, RP1-85D24.3, DOK3, ABCD1, SLC15A3, DEFA3, HK3, RP11-229P13.27, GMIP, ZNF579, RNF40,
C5AR1, SETD1A, CAMSAP3, ZBTB17, IGHV3-38, ZNF784, PRR14, EFNA2, PIGQ, IGHJ3P, CTDP1, GRK6, SEMA6B, CXXC1, CSF3R, CAPN10, DEFA4, WIZ, RP11-1166P10.8, TSC2, OR2B11, IGHV3-76, XAB2, E4F1, DHX38,
INTS1, ABHD17A, TELO2, IGHV3OR16-9, MAP2K7, PKD1P1, CARD9, CBX4, RAB44, ATP6V0C, KIAA2013, DVL1, USP20, TRAF7, TECPR1, NATD1, FAM157A, NR2F6, IQSEC1, PER1, ABHD16B, PIK3R2, GAK, ANAPC2, CC2D1A,
ZNF653, OSCAR, FES, SLC66A2, MEF2B, IGHJ2P, FGFRL1, INPP5E, C15orf40, DUS3L, BTBD2, TAMALIN, IGHV3-71, CARM1, NCF1B, B3GNT8, CHTF18, USP19, MAP2K2, IGHG2, NLRP6, NFAM1, FBXW5, CABIN1, SH3BP5L,
FCSK, FIZ1, CRTC1, IGHV3-35, RELT, GPR132, MMP8, SBF1, ESRRA, PC, FUT7, ZBTB7A, RUSF1, TUBGCP6, ANO8, RAPGEF1, GPR84, NLRP3, NCF1, HLA-DPA2, SLC11A1, UBALD2, DENND4B, SLC26A1, TAS1R3,
SREBF1, IGHV3-7, RNF31, SLC43A2, SLC12A9, DAZAP1, ANKRD9, SLC26A11, NRROS, NPRL3, PRAM1, AP2A2, ZNF768, MXD3, GRK2, EVI5L, RABEP2, CARD10, AXIN1, ZNF512B, H2AX, PEX14, ABHD8, TESK1, IPO13
